GO term: fatty acid derivative metabolic process
Species: Canis lupus familiaris
Database: Gene Ontology annotations
Description: The chemical reactions and pathways involving fatty acid derivative.
Identifier: GO:1901568
Synonyms: fatty acid derivative metabolism
Parent terms: is a lipid metabolic process
Child terms with annotated genes: wax metabolic process (1); fatty-acyl-CoA metabolic process (28); leukotriene B4 metabolic process (1); fatty acid derivative catabolic process (12); fatty acid derivative biosynthetic process (16); leukotriene A4 metabolic process (1); fatty alcohol metabolic process (3); lipoxin A4 metabolic process (1)
Aspect: biological process
Evidence codes: IEA electronic annotation

Genes annotated directly (1):
- FAR1 (fatty acyl-CoA reductase 1): involved in, IEA

Further genes annotated to more specific terms (41):
- ACSL5 (acyl-CoA synthetase long chain family member 5)
- ACSL6 (acyl-CoA synthetase long chain family member 6)
- HSD17B4 (hydroxysteroid 17-beta dehydrogenase 4)
- MMUT (methylmalonyl-CoA mutase)
- ACAT1 (acetyl-CoA acetyltransferase 1)
- LYPLA2 (lysophospholipase 2)
- ELOVL4 (ELOVL fatty acid elongase 4)
- A0A8I3N0C6
- LOC119869267 (long-chain-fatty-acid--CoA ligase 3-like)
- ALOX5 (arachidonate 5-lipoxygenase)
- NUDT8 (nudix hydrolase 8)
- PECR (peroxisomal trans-2-enoyl-CoA reductase)
- ELOVL1 (ELOVL fatty acid elongase 1)
- ACOT7 (acyl-CoA thioesterase 7)
- A0A8I3P426
- ALOX15 (arachidonate 15-lipoxygenase)
- GCDH (glutaryl-CoA dehydrogenase)
- NUDT19 (nudix hydrolase 19)
- ACSL4 (acyl-CoA synthetase long chain family member 4)
- ELOVL7 (ELOVL fatty acid elongase 7)
- ACSL3 (acyl-CoA synthetase long chain family member 3)
- BCKDHA (branched chain keto acid dehydrogenase E1 subunit alpha)
- DGAT1 (diacylglycerol O-acyltransferase 1)
- ELOVL6 (ELOVL fatty acid elongase 6)
- ELOVL5 (ELOVL fatty acid elongase 5)
- DBT (dihydrolipoamide branched chain transacylase E2)
- ELOVL3 (ELOVL fatty acid elongase 3)
- NUDT7 (nudix hydrolase 7)
- HMGCLL1 (3-hydroxy-3-methylglutaryl-CoA lyase like 1)
- DGAT2 (diacylglycerol O-acyltransferase 2)
- ADHFE1 (alcohol dehydrogenase iron containing 1)
- HMGCS2 (3-hydroxy-3-methylglutaryl-CoA synthase 2)
- ABHD16A (abhydrolase domain containing 16A, phospholipase)
- DLD (dihydrolipoamide dehydrogenase)
- DPEP2 (dipeptidase 2)
- THEM5 (thioesterase superfamily member 5)
- HMGCL (3-hydroxy-3-methylglutaryl-CoA lyase)
- ABCD1 (ATP binding cassette subfamily D member 1)
- PTGR1 (prostaglandin reductase 1)
- FAR2 (fatty acyl-CoA reductase 2)
- OXCT1 (3-oxoacid CoA-transferase 1)
